# umbilical vein extraembryonic part

Organism: Mus musculus
Source: Alliance of Genome Resources curated wild-type expression
Aspect: anatomical structure

Genes expressed here (14):
- Akr1c6 (aldo-keto reductase family 1, member C6): (TS23, RNA in situ) PMID:21267068
- Ambp (alpha 1 microglobulin/bikunin precursor): (TS20, RNA in situ) PMID:12204273
- Amer1 (APC membrane recruitment 1): (TS20, RNA in situ) PMID:20503382
- Bmp4 (bone morphogenetic protein 4): (TS15, RNA in situ) PMID:7579524
- Col4a5 (collagen, type IV, alpha 5): (TS23, RNA in situ) PMID:21267068
- Cxcl15 (C-X-C motif chemokine ligand 15): (TS20, immunohistochemistry) PMID:10714680
- Dact2 (dishevelled-binding antagonist of beta-catenin 2): (TS14, RNA in situ) PMID:16881060
- Gnas (GNAS complex locus): (TS18, RNA in situ) PMID:11118888
- Kdr (kinase insert domain protein receptor): (TS18, RNA in situ) PMID:8223275; (TS20, RNA in situ) PMID:8223275
- Msx1 (msh homeobox 1): (TS17, RNA in situ) PMID:1353971; (TS19, RNA in situ) PMID:1353971; 2 more
- Pecam1 (platelet/endothelial cell adhesion molecule 1): (TS17, immunohistochemistry) PMID:23406903
- Pitx1 (paired-like homeodomain transcription factor 1): (TS15, RNA in situ) PMID:9226452
- Slit3 (slit guidance ligand 3): (TS21, RNA in situ) PMID:14550534
- Twist1 (twist basic helix-loop-helix transcription factor 1): (TS13, RNA in situ) PMID:7547472

Identifier: EMAPA:16375
Parent terms: part of extraembryonic venous system; part of umbilical vein
